# alpha-1,4-glucosidase activity

Organism: Dictyostelium discoideum
Source: Gene Ontology annotations
Aspect: molecular function
Evidence codes: IEA electronic annotation

Catalysis of the hydrolysis of terminal, non-reducing alpha-(1->4)-linked alpha-D-glucose residues with release of alpha-D-glucose.

Genes annotated directly (1):
- gaa (alpha-glucoside hydrolase): enables, IEA

Identifier: GO:0004558
Parent terms: is a alpha-glucosidase activity
